# GO0043654 recognition of apoptotic cell

Organism: Rattus norvegicus
Source: miEAA, miRWalk GO mature

microRNAs (3):
rno-miR-125a-5p rno-miR-455-5p rno-miR-125a-3p
